Set: PMC3989465-nihms542467.nxml--a Selected Up-Regulated SCC Invasion Signature Genes
Species: Homo sapiens
Database: Enrichr library Rummagene signatures
Study: PMC3989465
Set type: gene sets mined from supplementary tables of open-access papers
Resource: https://rummagene.com/

Labelled up (24):
SPP1 KRT18 IL7R LAMC2 APOBEC3F PDPN IL24 MMP12 APOBEC3G MMP13 APOBEC3H FN1 NEFL MMP3 MMP7 CXCL10 APOBEC3D CXCR4 PTHLH KRT19 INHBA APOBEC3B AIM2 PLAU
